Organism: Mus musculus
Source: MSigDB 2026.2.Mm, Mammalian Phenotype Ontology

Members (8):
- Mtor (mechanistic target of rapamycin kinase)
- Eef1e1 (eukaryotic translation elongation factor 1 epsilon 1)
- Klf13 (Kruppel-like transcription factor 13)
- Steap3 (STEAP family member 3)
- Ncoa3 (nuclear receptor coactivator 3)
- Trp53 (transformation related protein 53)
- Bcl2l11 (BCL2 like 11)
- Mlf1 (myeloid leukemia factor 1)

Set: MP_DECREASED_SPLENOCYTE_APOPTOSIS
reduction in the number of spleen cells undergoing programmed cell death
Exact source: MP:0009341
